HSD3B7 (Homo sapiens): relations recorded in curated interaction databases

HSD3B7 interacts with AAAS (BioGRID) [PMID 34079125]; ABCD3 (BioGRID) [PMID 34079125]; ACBD3 (BioGRID) [PMID 34079125]; ACBD5 (BioGRID) [PMID 34079125]; ACSL3 (BioGRID) [PMID 34079125]; ADAMTSL4 (IntAct/BioGRID) [PMID 32296183]; ADCY9 (BioGRID) [PMID 34079125]; AFG3L2 (BioGRID) [PMID 34079125]; AGPAT1 (BioGRID) [PMID 34079125]; AGR2 (IntAct/BioGRID) [PMID 32296183]; ALDH3A2 (BioGRID) [PMID 34079125]; ANAPC11 (IntAct/BioGRID) [PMID 32296183]; ANKLE2 (BioGRID) [PMID 34079125]; ANO10 (BioGRID) [PMID 34079125]; ANO6 (BioGRID) [PMID 34079125]; APOL2 (BioGRID) [PMID 34079125]; APPBP2 (IntAct/BioGRID) [PMID 32296183]; ARCN1 (BioGRID) [PMID 34079125]; ARF1 (BioGRID) [PMID 34079125]; ARF5 (BioGRID) [PMID 34079125]; ARFGAP2 (BioGRID) [PMID 34079125]; ARFGAP3 (BioGRID) [PMID 34079125]; ARFGEF1 (BioGRID) [PMID 34079125]; ARHGAP1 (BioGRID) [PMID 34079125]; ARID5A (IntAct/BioGRID) [PMID 32296183].
HSD3B7 interacts with ARL6IP5 (BioGRID) [PMID 34079125]; ASB12 (IntAct/BioGRID) [PMID 32296183]; ATL1 (BioGRID) [PMID 34079125]; ATL2 (BioGRID) [PMID 34079125]; ATP13A1 (BioGRID) [PMID 34079125]; ATP13A3 (BioGRID) [PMID 34079125]; ATP1A1 (BioGRID) [PMID 34079125]; ATP2A2 (BioGRID) [PMID 34079125]; ATP2B1 (BioGRID) [PMID 34079125]; ATP5F1B (BioGRID) [PMID 34079125]; ATP6AP2 (BioGRID) [PMID 34079125]; AUP1 (BioGRID) [PMID 34079125]; BCAP31 (BioGRID) [PMID 34079125]; BET1 (BioGRID) [PMID 34079125]; BET1L (BioGRID) [PMID 34079125]; BRI3BP (BioGRID) [PMID 34079125]; BSG (BioGRID) [PMID 34079125]; BTN2A2 (IntAct/BioGRID) [PMID 32296183]; C22orf39 (IntAct/BioGRID) [PMID 32296183]; C2CD2L (BioGRID) [PMID 34079125]; CAMLG (BioGRID) [PMID 34079125]; CANT1 (BioGRID) [PMID 34079125]; CANX (BioGRID) [PMID 34079125]; CAV1 (BioGRID) [PMID 34079125]; CCDC47 (BioGRID) [PMID 34079125].
HSD3B7 interacts with CDCA3 (BioGRID) [PMID 34079125]; CDIPT (BioGRID) [PMID 34079125]; CDK5RAP3 (BioGRID) [PMID 34079125]; CDKAL1 (BioGRID) [PMID 34079125]; CELF1 (BioGRID) [PMID 34079125]; CELF2 (BioGRID) [PMID 34079125]; CEMIP2 (BioGRID) [PMID 34079125]; CERS2 (BioGRID) [PMID 34079125]; CHMP7 (BioGRID) [PMID 34079125]; CISD2 (BioGRID) [PMID 34079125]; CKAP4 (BioGRID) [PMID 34079125]; CLCC1 (BioGRID) [PMID 34079125]; CLCN7 (BioGRID) [PMID 34079125]; CLPTM1 (BioGRID) [PMID 34079125]; COG4 (BioGRID) [PMID 34079125]; COMT (IntAct/BioGRID) [PMID 32296183]; CPD (BioGRID) [PMID 34079125]; CREB5 (IntAct/BioGRID) [PMID 32296183]; CYB5A (BioGRID) [PMID 34079125]; CYB5R3 (BioGRID) [PMID 34079125]; CYP51A1 (BioGRID) [PMID 34079125]; CYSRT1 (IntAct/BioGRID) [PMID 32296183]; DAPP1 (IntAct/BioGRID) [PMID 21988832]; DDRGK1 (BioGRID) [PMID 34079125]; DEPDC1B (BioGRID) [PMID 34079125].
HSD3B7 interacts with DGKE (BioGRID) [PMID 34079125]; DHCR24 (BioGRID) [PMID 34079125]; DHCR7 (BioGRID) [PMID 34079125]; DHRS7 (BioGRID) [PMID 34079125]; DNAJA2 (BioGRID) [PMID 34079125]; DNAJC1 (BioGRID) [PMID 34079125]; DNAJC16 (BioGRID) [PMID 34079125]; DNM1L (BioGRID) [PMID 34079125]; DOLPP1 (BioGRID) [PMID 34079125]; DSC3 (BioGRID) [PMID 34079125]; DSG2 (BioGRID) [PMID 34079125]; EBAG9 (BioGRID) [PMID 34079125]; EFEMP1 (IntAct/BioGRID) [PMID 32296183]; EFEMP2 (IntAct/BioGRID) [PMID 32296183]; EGFL7 (IntAct/BioGRID) [PMID 32296183]; EI24 (BioGRID) [PMID 34079125]; EIF2AK3 (BioGRID) [PMID 34079125]; ELOVL2 (BioGRID) [PMID 34079125]; ELOVL4 (IntAct/BioGRID) [PMID 32296183]; EMC8 (BioGRID) [PMID 34079125]; EMD (BioGRID) [PMID 34079125]; EMG1 (IntAct/BioGRID) [PMID 32296183]; ESYT1 (BioGRID) [PMID 34079125]; ESYT2 (BioGRID) [PMID 34079125]; FAF2 (BioGRID) [PMID 34079125].
HSD3B7 interacts with FAM114A2 (BioGRID) [PMID 34079125]; FBLN2 (IntAct/BioGRID) [PMID 32296183]; FDFT1 (BioGRID) [PMID 34079125]; FKBP8 (BioGRID) [PMID 34079125]; FNDC3A (BioGRID) [PMID 34079125]; FUBP3 (BioGRID) [PMID 34079125]; GCC2 (BioGRID) [PMID 34079125]; GGT7 (BioGRID) [PMID 34079125]; GJA1 (BioGRID) [PMID 34079125]; GLRX3 (IntAct/BioGRID) [PMID 32296183]; GOLGA2 (BioGRID) [PMID 34079125]; GOLGA3 (BioGRID) [PMID 34079125]; GOLGA5 (BioGRID) [PMID 34079125]; GOLGB1 (BioGRID) [PMID 34079125]; GORASP2 (BioGRID) [PMID 34079125]; GOSR1 (BioGRID) [PMID 34079125]; GOSR2 (BioGRID) [PMID 34079125]; GPAT3 (BioGRID) [PMID 34079125]; GPAT4 (BioGRID) [PMID 34079125]; GPR89A (BioGRID) [PMID 34079125]; GPR89B (BioGRID) [PMID 34079125]; GRAMD1A (BioGRID) [PMID 34079125]; HELZ (BioGRID) [PMID 34079125]; HK1 (BioGRID) [PMID 34079125]; HLA-A (BioGRID) [PMID 34079125].
HSD3B7 interacts with HLA-C (BioGRID) [PMID 34079125]; HM13 (BioGRID) [PMID 34079125]; HMOX2 (BioGRID) [PMID 34079125]; HOXA1 (IntAct/BioGRID) [PMID 32296183]; HSD17B12 (BioGRID) [PMID 34079125]; HSD17B13 (IntAct/BioGRID) [PMID 32296183]; ICAM1 (IntAct/BioGRID) [PMID 21988832]; ICMT (BioGRID) [PMID 34079125]; IGF2R (BioGRID) [PMID 34079125]; INF2 (BioGRID) [PMID 34079125]; ITGB1 (BioGRID) [PMID 34079125]; ITM2C (BioGRID) [PMID 34079125]; ITPR1 (BioGRID) [PMID 34079125]; ITPR2 (BioGRID) [PMID 34079125]; ITPR3 (BioGRID) [PMID 34079125]; JPH1 (BioGRID) [PMID 34079125]; KIF16B (BioGRID) [PMID 34079125]; KPNA4 (IntAct/BioGRID) [PMID 32296183]; KPRP (IntAct/BioGRID) [PMID 32296183]; KRT31 (IntAct/BioGRID) [PMID 32296183]; KRT40 (IntAct/BioGRID) [PMID 32296183]; KRT86 (IntAct/BioGRID) [PMID 32296183]; KRTAP1-3 (IntAct/BioGRID) [PMID 32296183]; KRTAP10-1 (BioGRID) [PMID 25416956]; KRTAP10-3 (BioGRID) [PMID 25416956].
HSD3B7 interacts with KRTAP10-7 (IntAct/BioGRID) [PMID 25416956]; KRTAP10-8 (IntAct/BioGRID) [PMID 25416956, 32296183]; KRTAP10-9 (IntAct/BioGRID) [PMID 25416956]; KRTAP13-3 (IntAct/BioGRID) [PMID 32296183]; KRTAP19-2 (IntAct/BioGRID) [PMID 32296183]; KRTAP4-2 (IntAct/BioGRID) [PMID 25416956]; KRTAP5-9 (IntAct/BioGRID) [PMID 32296183]; KTN1 (BioGRID) [PMID 34079125]; LBR (BioGRID) [PMID 34079125]; LCE4A (IntAct/BioGRID) [PMID 32296183]; LDAF1 (BioGRID) [PMID 34079125]; LEMD3 (BioGRID) [PMID 34079125]; LINGO1 (IntAct/BioGRID) [PMID 32296183]; LMAN1 (BioGRID) [PMID 34079125]; LMF2 (BioGRID) [PMID 34079125]; LMNB1 (BioGRID) [PMID 34079125]; LMNB2 (BioGRID) [PMID 34079125]; LNPEP (BioGRID) [PMID 34079125]; LNPK (BioGRID) [PMID 34079125]; LRIG2 (BioGRID) [PMID 34079125]; LRRC57 (BioGRID) [PMID 34079125]; LRRC59 (BioGRID) [PMID 34079125]; LSG1 (BioGRID) [PMID 34079125]; LYSMD3 (BioGRID) [PMID 34079125]; MACO1 (BioGRID) [PMID 34079125].
HSD3B7 interacts with MAVS (BioGRID) [PMID 34079125]; MBOAT2 (BioGRID) [PMID 34079125]; MBOAT7 (BioGRID) [PMID 34079125]; MEI4 (IntAct/BioGRID) [PMID 32296183]; MEOX2 (BioGRID) [PMID 32296183]; MGAT5B (BioGRID) [PMID 32296183]; MIA3 (BioGRID) [PMID 34079125]; MMGT1 (BioGRID) [PMID 34079125]; MOSPD2 (BioGRID) [PMID 34079125]; MOV10 (BioGRID) [PMID 22658674]; MTDH (BioGRID) [PMID 34079125]; MXRA7 (BioGRID) [PMID 34079125]; NBAS (BioGRID) [PMID 34079125]; NDC1 (BioGRID) [PMID 34079125]; NFXL1 (BioGRID) [PMID 34079125]; NOTCH2 (BioGRID) [PMID 34079125]; NOTCH2NLA (IntAct/BioGRID) [PMID 25416956]; NR4A3 (IntAct/BioGRID) [PMID 32296183]; NSDHL (BioGRID) [PMID 34079125]; NUDCD3 (BioGRID) [PMID 34079125]; NUDT19 (BioGRID) [PMID 34079125]; NUP155 (BioGRID) [PMID 34079125]; NUP160 (BioGRID) [PMID 34079125]; NUP35 (BioGRID) [PMID 34079125]; NUP42 (BioGRID) [PMID 34079125].
HSD3B7 interacts with NUP98 (BioGRID) [PMID 34079125]; NUS1 (BioGRID) [PMID 34079125]; OCIAD1 (BioGRID) [PMID 34079125]; OSBPL11 (BioGRID) [PMID 34079125]; OSBPL2 (BioGRID) [PMID 34079125]; OSBPL8 (BioGRID) [PMID 34079125]; OTULINL (BioGRID) [PMID 34079125]; OTX2 (IntAct/BioGRID) [PMID 32296183]; PBXIP1 (BioGRID) [PMID 34079125]; PDE3B (BioGRID) [PMID 34079125]; PDXDC1 (BioGRID) [PMID 34079125]; PDZD8 (BioGRID) [PMID 34079125]; PGRMC1 (BioGRID) [PMID 34079125]; PGRMC2 (BioGRID) [PMID 34079125]; PIGU (BioGRID) [PMID 34079125]; PKMYT1 (BioGRID) [PMID 34079125]; PLD3 (BioGRID) [PMID 34079125]; PLXNB2 (BioGRID) [PMID 34079125]; POM121C (BioGRID) [PMID 34079125]; POR (BioGRID) [PMID 34079125]; PRAF2 (BioGRID) [PMID 34079125]; PREB (BioGRID) [PMID 34079125]; PTPN1 (BioGRID) [PMID 34079125]; PTPN2 (BioGRID) [PMID 34079125]; PYGL (BioGRID) [PMID 21988832].
HSD3B7 interacts with RAB11A (BioGRID) [PMID 34079125]; RAB1A (BioGRID) [PMID 34079125]; RAB23 (BioGRID) [PMID 34079125]; RAB34 (BioGRID) [PMID 34079125]; RAB3GAP1 (BioGRID) [PMID 34079125]; RAB3GAP2 (BioGRID) [PMID 34079125]; RAB6A (BioGRID) [PMID 34079125]; RAB7A (BioGRID) [PMID 34079125]; RABL3 (BioGRID) [PMID 34079125]; RBP3 (IntAct/BioGRID) [PMID 32296183]; REEP4 (IntAct/BioGRID) [PMID 32296183, 34079125]; REEP5 (BioGRID) [PMID 34079125]; RETREG1 (BioGRID) [PMID 34079125]; RFT1 (BioGRID) [PMID 34079125]; RGS17 (IntAct/BioGRID) [PMID 32296183]; RHBDD2 (BioGRID) [PMID 34079125]; RHBDD3 (BioGRID) [PMID 34079125]; RINT1 (BioGRID) [PMID 34079125]; RPN1 (BioGRID) [PMID 34079125]; RPS27A (BioGRID) [PMID 34079125]; RRBP1 (BioGRID) [PMID 34079125]; RTN1 (BioGRID) [PMID 34079125]; RTN3 (BioGRID) [PMID 34079125]; RTN4 (BioGRID) [PMID 34079125]; RUSF1 (IntAct/BioGRID) [PMID 32296183, 34079125].
HSD3B7 interacts with SAR1A (BioGRID) [PMID 34079125]; SAR1B (BioGRID) [PMID 34079125]; SC5D (BioGRID) [PMID 34079125]; SCAMP1 (BioGRID) [PMID 34079125]; SCD5 (BioGRID) [PMID 34079125]; SCFD1 (BioGRID) [PMID 34079125]; SCYL3 (BioGRID) [PMID 34079125]; SEC16A (BioGRID) [PMID 34079125]; SEC22B (BioGRID) [PMID 34079125]; SEC23IP (BioGRID) [PMID 34079125]; SEC24A (BioGRID) [PMID 34079125]; SEC24B (BioGRID) [PMID 34079125]; SEC31A (BioGRID) [PMID 34079125]; SEC62 (BioGRID) [PMID 34079125]; SEC63 (BioGRID) [PMID 34079125]; SEMA4C (BioGRID) [PMID 34079125]; SENP2 (BioGRID) [PMID 34079125]; SFT2D3 (BioGRID) [PMID 34079125]; SLC12A2 (BioGRID) [PMID 34079125]; SLC26A2 (BioGRID) [PMID 34079125]; SLC27A4 (BioGRID) [PMID 34079125]; SLC30A5 (BioGRID) [PMID 34079125]; SLC30A6 (BioGRID) [PMID 34079125]; SLC30A9 (BioGRID) [PMID 34079125]; SLC33A1 (BioGRID) [PMID 34079125].
HSD3B7 interacts with SLC35A2 (BioGRID) [PMID 34079125]; SLC38A2 (BioGRID) [PMID 34079125]; SLC38A9 (BioGRID) [PMID 34079125]; SLC39A14 (BioGRID) [PMID 34079125]; SLC3A2 (BioGRID) [PMID 34079125]; SLC4A2 (BioGRID) [PMID 34079125]; SLC4A7 (BioGRID) [PMID 34079125]; SLC6A15 (BioGRID) [PMID 34079125]; SLC6A8 (BioGRID) [PMID 34079125]; SLC7A1 (BioGRID) [PMID 34079125]; SLC9A1 (BioGRID) [PMID 34079125]; SLMAP (BioGRID) [PMID 34079125]; SMCR8 (BioGRID) [PMID 34079125]; SMIM12 (BioGRID) [PMID 34079125]; SMPD4 (BioGRID) [PMID 34079125]; SNAP29 (BioGRID) [PMID 34079125]; SNAP47 (BioGRID) [PMID 34079125]; SNX19 (BioGRID) [PMID 34079125]; SNX5 (BioGRID) [PMID 34079125]; SNX6 (BioGRID) [PMID 34079125]; SOAT1 (BioGRID) [PMID 34079125]; SPCS2 (BioGRID) [PMID 34079125]; SPRY2 (IntAct/BioGRID) [PMID 21516116, 25416956]; SRPRA (BioGRID) [PMID 34079125]; SRPRB (BioGRID) [PMID 34079125].
HSD3B7 interacts with SSC4D (BioGRID) [PMID 32296183]; SSR1 (BioGRID) [PMID 34079125]; STBD1 (BioGRID) [PMID 34079125]; STIM1 (BioGRID) [PMID 34079125]; STIM2 (BioGRID) [PMID 34079125]; STING1 (BioGRID) [PMID 34079125]; STIP1 (BioGRID) [PMID 34079125]; STOM (BioGRID) [PMID 34079125]; STT3B (BioGRID) [PMID 34079125]; STX18 (BioGRID) [PMID 34079125]; STX5 (BioGRID) [PMID 34079125]; STX8 (BioGRID) [PMID 34079125]; SUCO (BioGRID) [PMID 34079125]; SUGT1 (BioGRID) [PMID 34079125]; SUN1 (BioGRID) [PMID 34079125]; SYAP1 (BioGRID) [PMID 34079125]; SYNE1 (BioGRID) [PMID 34079125]; SYNE2 (BioGRID) [PMID 34079125]; TACC1 (BioGRID) [PMID 34079125]; TAP1 (BioGRID) [PMID 34079125]; TDRKH (BioGRID) [PMID 34079125]; TEX2 (BioGRID) [PMID 34079125]; TEX264 (BioGRID) [PMID 34079125]; TFRC (BioGRID) [PMID 34079125]; TJAP1 (BioGRID) [PMID 34079125].
HSD3B7 interacts with TMEM109 (BioGRID) [PMID 34079125]; TMEM115 (BioGRID) [PMID 34079125]; TMEM131 (BioGRID) [PMID 34079125]; TMEM199 (BioGRID) [PMID 34079125]; TMEM201 (BioGRID) [PMID 34079125]; TMEM209 (BioGRID) [PMID 34079125]; TMEM214 (BioGRID) [PMID 34079125]; TMEM230 (BioGRID) [PMID 34079125]; TMEM31 (BioGRID) [PMID 32296183]; TMEM87A (BioGRID) [PMID 34079125]; TMEM9 (BioGRID) [PMID 34079125]; TMF1 (BioGRID) [PMID 34079125]; TMPO (BioGRID) [PMID 34079125]; TMX1 (BioGRID) [PMID 34079125]; TMX2 (IntAct/BioGRID) [PMID 32296183, 34079125]; TMX3 (BioGRID) [PMID 34079125]; TMX4 (BioGRID) [PMID 34079125]; TOMM22 (BioGRID) [PMID 34079125]; TOR1AIP1 (BioGRID) [PMID 34079125]; TOR1AIP2 (BioGRID) [PMID 34079125]; TP53I11 (BioGRID) [PMID 34079125]; TRIM13 (BioGRID) [PMID 34079125]; TRIM42 (IntAct/BioGRID) [PMID 32296183]; TRIP11 (BioGRID) [PMID 34079125]; TRPM7 (BioGRID) [PMID 34079125].
HSD3B7 interacts with UBA52 (BioGRID) [PMID 34079125]; UBB (BioGRID) [PMID 34079125]; UBC (BioGRID) [PMID 34079125]; UBE2J1 (BioGRID) [PMID 34079125]; UBIAD1 (BioGRID) [PMID 34079125]; UBXN4 (BioGRID) [PMID 34079125]; UBXN8 (BioGRID) [PMID 34079125]; UGT8 (BioGRID) [PMID 34079125]; USE1 (BioGRID) [PMID 34079125]; USP30 (BioGRID) [PMID 34079125]; USP33 (BioGRID) [PMID 34079125]; VAMP2 (BioGRID) [PMID 34079125]; VAMP3 (BioGRID) [PMID 34079125]; VANGL1 (BioGRID) [PMID 34079125]; VANGL2 (BioGRID) [PMID 34079125]; VAPA (BioGRID) [PMID 34079125]; VAPB (BioGRID) [PMID 34079125]; VEZT (BioGRID) [PMID 34079125]; VKORC1L1 (BioGRID) [PMID 34079125]; VMA21 (BioGRID) [PMID 34079125]; VMP1 (BioGRID) [PMID 34079125]; VPS13A (BioGRID) [PMID 34079125]; VPS45 (BioGRID) [PMID 34079125]; VRK2 (BioGRID) [PMID 34079125]; WDR41 (BioGRID) [PMID 34079125].
HSD3B7 interacts with WFS1 (BioGRID) [PMID 34079125]; WWOX (BioGRID) [PMID 34079125]; YIF1A (BioGRID) [PMID 34079125]; YIPF3 (BioGRID) [PMID 34079125]; YKT6 (BioGRID) [PMID 34079125]; YPEL3 (BioGRID) [PMID 32296183]; YTHDF1 (BioGRID) [PMID 34079125]; YTHDF2 (BioGRID) [PMID 34079125]; ZBTB42 (IntAct/BioGRID) [PMID 32296183]; ZC3HAV1 (BioGRID) [PMID 34079125]; ZFYVE27 (BioGRID) [PMID 34079125]; ZMPSTE24 (BioGRID) [PMID 34079125]; ZNF655 (IntAct/BioGRID) [PMID 32296183].